# hearing loss, X-linked 1

Organism: Homo sapiens
Source: GenCC gene-disease validity submissions

Genes (1):
- PRPS1 (phosphoribosyl pyrophosphate synthetase 1): definitive (x-linked, G2P) PMID:8968763 PMID:10503584

Identifier: MONDO:0010577
